ERGIC2
Homo sapiens, Harmonizome dataset Pathway Commons Protein-Protein Interactions

ERGIC and golgi 2. ERGIC2, or PTX1, is a ubiquitously expressed nuclear protein that is downregulated in prostate carcinoma (Kwok et al., 2001 [PubMed 11445006]).[supplied by OMIM, Aug 2008] (NCBI Entrez Gene Database, 51290)

Link: http://www.ncbi.nlm.nih.gov/gene/51290
Set type: interacting protein
Association: protein-protein associations from low-throughput or high-throughput protein-protein interaction data
Measurement: association by data aggregation

Genes (518):
ERLEC1, SDF2, COPB2, VRK1, USP9X, PRKAR2A, STAT3, IRF9, CLPB, SMC3, SDF4, BNIP1, OSBPL11, TRAPPC4, HAX1, RAB9A, DHCR24, STAT5A, ARL6IP1, VPS33A, CLCN7, RIC8A, MVB12A, ARHGAP1, COG5,
ITM2B, XPOT, CALM1, RALA, EPB41L2, SMAD4, HOOK1, STX12, STX18, RINT1, PLEKHF2, EXPH5, SELENBP1, NSF, COPE, VAPB, ARL5A, ARFRP1, CASK, HIP1, RAB8A, TRIM28, EXOC1, DNM1L, PDIA3,
SH3GLB1, OS9, ARHGEF10L, SNX17, GADD45GIP1, ARL2, YKT6, SEPTIN8, LAMTOR3, GAPVD1, RPS6KA3, SEC61G, SEC61A1, ILK, GPRC5A, ZWILCH, ANXA6, NUDC, URGCP, SMAD2, NEDD1, TBC1D10B, RPN1, RRAS2, PICK1,
PTK2, SGK3, PCYOX1, CDK11A, STOML2, WLS, FGD4, SYNJ2BP, RAB2A, STX17, SNX4, SNAPIN, TBC1D9B, ARCN1, VPS25, NKIRAS2, PLA2G4A, CTSA, SDF2L1, ATR, PCTP, EXOC2, MOB1B, STAT5B, SH3GL2,
ARHGEF26, LYN, PRKCSH, RHOG, KNTC1, CHMP6, RAB20, SH2D3A, SEPTIN7, SNAP23, CDIPT, COPZ1, EPHB2, VPS39, RRAS, XPO7, STAM, RAP1A, RPS6KA4, NCAPG, BLOC1S2, PSEN1, SNAP29, RMND1, TBC1D4,
DYNC1I2, ERBIN, MYOF, PDCD4, MAPK13, RAB5B, SNX27, TAP2, KLC2, GNA11, PPP2R1B, RAP1GDS1, GNAQ, MAPK3, PGAM5, VPS11, COPB1, MESD, CLN6, LEMD3, NAPA, CDC23, WASHC5, TAGLN2, IST1,
SEPTIN2, ZFPL1, VPS35, TLN1, TAOK3, HNF4A, EXOC4, USO1, SCAMP4, AP2M1, UNC93B1, RAB25, CPLX1, ELMO3, ADRM1, PRKDC, EGFR, CHAF1B, VPS33B, VPS36, SNX5, ZW10, FIG4, MAPKAPK2, PTPN6,
EHD4, AP2A2, TBC1D1, RANGAP1, TXLNA, HLA-B, SNX3, VAPA, NIBAN2, GALC, GOPC, CISD2, XPO4, RABL2A, GOLPH3L, CHEK1, TSC1, MOSPD2, LAMP2, MAPK8, AP3D1, DOCK1, GDI2, SPC25, SEPTIN10,
VPS26A, SNX9, NEU1, ANXA9, ARAF, RPS6KA5, ITGB2, SCARB2, PLEKHA1, RHEB, NAGLU, VPS52, AP1S1, TNFAIP8, ANAPC7, SFT2D2, CDK5, LDLR, HSPH1, MAPK14, GRTP1, CLGN, MAP2K4, RB1, SLC30A9,
ARHGEF1, KLC4, GOLIM4, AP2B1, VASP, HAUS3, VPS16, COG4, BLOC1S4, TNK1, RAP2B, PMF1, GOLGA7, ATL2, MAP2K3, COPA, STK38, COG3, AGK, SEC61B, RAB5IF, SNX13, MAP2K2, STX3, ATL3,
PTP4A1, CIB1, GOLPH3, SEC31A, DYNLL1, DUSP3, GBF1, PPT1, VPS29, NF2, VPS18, JAK1, GOSR1, SKP1, MAPK1, WDFY1, MAP1S, LMAN2, RPS6KA1, SYK, ITPK1, ACAP2, RALB, STAT1, PTPN1,
ERLIN2, DYNC1LI2, MVP, STARD7, EXOC7, PIK3R1, RBX1, SH3GLB2, TAOK1, ABR, VPS28, EHD1, SHD, RHOC, STX4, STXBP2, PHLDA3, RHOT2, UGGT1, TRAPPC3, CSNK2A2, PDZD8, SCFD2, CHI3L2, SNX8,
LANCL1, SEL1L, ERGIC3, RAB35, SEH1L, RIN1, ARHGAP18, CDC42BPG, VAC14, HGS, EXOC5, SEPTIN9, CSNK1D, SUN1, ARF6, CKAP5, TBC1D17, HOOK2, RAB7A, MON2, PACSIN2, HAUS1, RHOA, HTT, DTNBP1,
ARL15, BLOC1S1, DYNC1LI1, KIR3DL2, LSG1, TAP1, BCAP31, RAC1, ATP6V1D, PRKAA1, WASHC4, SIPA1L3, ARFGEF2, HIP1R, EXOC6, OSBP, AP2A1, ARAP3, ATP6V0C, ECSIT, RAB13, LIN7C, CAB39, YIF1A, PHB1,
TRAPPC5, SNX12, STXBP3, TUBGCP2, PITPNA, NAAA, SMC1A, KIR3DL1, TM9SF1, SNX2, RAB21, SCAMP2, TMEM38B, ATP6V1H, COPG1, NGLY1, NEK6, RAB5A, STAT6, DYNLRB1, ACSF2, PRKAB1, AP1M1, NF1, RANBP1,
GTPBP1, SEPTIN11, LRBA, USE1, ATP6V1C2, KIF5B, ANKFY1, CLTA, HM13, ROCK1, TELO2, CDC42, TGFBRAP1, RHOF, AP3S1, CDC42SE2, TRBC1, AP3B1, RAB1A, TSG101, STK39, SCYL1, GM2A, MTOR, DCTN2,
GBA1, PLIN3, TRBV12-3, DGKQ, FLII, ACBD3, SH3BP1, NRAS, VAMP3, APPL2, GOSR2, EXOC3, PTPN9, ARHGEF2, SNX7, ATP6V1B2, BAIAP2, PPP1CA, FNBP1L, BIN1, ATP6V1E1, CTSD, NEK9, DIAPH1, KHDRBS1,
SEC22B, RHOT1, ARHGAP17, EPB41L5, ATP2A2, PIK3R4, CDK1, SNF8, SMC4, KLC1, NCSTN, PTK2B, PDS5B, GANAB, VPS51, SSR4, ITGAL, VPS37B, NAPG, SNX14, OSBPL8, WDFY3, STX7, TTC19, CALR,
SACM1L, OSBPL3, AP3M1, SCAMP1, PPP2R2A, ARHGAP8, SNTB2, TTI1, CLN5, ERGIC1, TBC1D15, KIF11, CKAP4, DNAJB11, PSAP, ARL8B, PHLDA2, VPS45, ABI1, STEAP3, RAB43, FGD3, PPM1B, PGRMC1, ATP2A3,
ATG3, TJP2, STX5, PRKAG1, RSU1, MYO6, ATP6V1A, RAB3GAP2, DOP1B, SCAMP3, EXOC8, PLEK2, LAMP1, GSK3B, UBC, LMAN1, RUFY1, PITPNM1, CUX1, PDS5A, ERBB3, TMED1, SNX1, MAD2L1, SNX6,
CHP1, DOCK5, OXSR1, VTA1, RAB1B, MCM2, SIGMAR1, SNX15, CLASP2, REPS1, GOLT1B, CDC42BPB, RAB18, RNF5, WASH2P, FERMT1, ARFGEF1, COPG2
